microRNA set: positive regulation of adenylate cyclase-inhibiting dopamine receptor signaling pathway (GO:1904992)
Species: Rattus norvegicus
Database: miEAA, GO Annotations indirect mature

microRNAs (1):
rno-miR-18a-5p
